NFIL3 (nuclear factor, interleukin 3 regulated) (part 1 of 3)
Homo sapiens, UniBind robust binding sites

Method: ChIP-seq peaks with a well-placed motif match, within 1000 bases of a transcription start site; from most of the collection's experiments

Genes with a site, most supported first (7000):
PER3, ENSG00000238290, ENSG00000227634, ENSG00000276470, CASP9, AL139254.3, CDC42, ENSG00000285752, PITHD1, ELOA-AS1, STPG1, MACO1, PAQR7, SLC9A1, FAM76A, AL020997.5, AL353622.2, PHACTR4, AL357500.1, S100PBP, YARS1, MRPS15, ZFP69B, ZFP69B-DT, EXO5,
ENSG00000238287, LOC100128362, AL391730.2, CTPS1, LOC124904721, SLC6A9, LOC107984948, PLK3, TXNDC12, BTF3L4, LOC100652967, ENSG00000233203, ENSG00000260971, JUN, LOC101926907, ENSG00000290013, NFIA-AS1, PATJ, ENSG00000271200, AK4, SLC35D1, SPATA1, GNG5, PALMD, LOC101928334,
NTNG1, CLCC1, MYBPHL, ENSG00000225650, RNVU1-26, LOC124904634, RNVU1-24, LINC00869, ENSG00000206828, VPS45, ENSG00000285184, MCL1, LOC107985203, ARNT, CDC42SE1, MLLT11, POGZ, S100A16, EFNA1, HDGF, ATF6, ATF6-DT, UAP1, ENSG00000259788, ADCY10,
AL031726.2, ATP1B1, ENSG00000289466, SRP14P4, TNFSF4, RABGAP1L, ANGPTL1, Y_RNA, DDX59, DDX59-AS1, TMEM9, REN, PPP1R15B, ENSG00000288934, ENSG00000237074, RNU5A-8P, AL034351.3, SLC30A1, LINC02608, ATF3, ANGEL2, HHIPL2, LOC102723834, LIN9, MRPL55,
AGT, AL160408.2, ENSG00000228044, LINC01348, AHCTF1, ZNF670-ZNF695, ZNF670, ZMYND11, ENSG00000289897, BEND7, ENSG00000227175, MINDY3, RSU1, LOC105376435, HACD1, MIR1915, MAP3K8, ENSG00000289412, LOC105378268, ZNF33B, ENSG00000230555, ARID5B, JMJD1C, DDX21, SUPV3L1,
UNC5B, DDIT4, DDIT4-AS1, MICU1, USP54, LRMDA, AC010997.2, RN7SL284P, MAT1A, GHITM, RGR, IFIT1, PANK1, PANK1-AS1, ANKRD1, PCGF5, CPEB3, MARCHF5, KIF11, RBP4, RRP12, AL355490.2, NANOGP6, NT5C2, SH3PXD2A,
GSTO1, MXI1, ACSL5, TACC2, ENSG00000289568, SIGIRR, TRIM34, HPX, PPFIBP2, TMEM41B, WEE1, AC124276.1, PSMA1, PDE3B, PIK3C2A, NCR3LG1, AC124798.2, SAA4, LIN7C, BDNF-AS, HIPK3, FBXO3, LINC02722, SLC1A2, ALKBH3-AS1,
AC087521.3, AMBRA1, DDB2, CNOT12, AP000781.1, ZDHHC5, ZFP91, ENSG00000255073, ENSG00000255265, AP001652.1, DTX4, SAXO4, AP001363.2, WDR74, PLAAT5, ESRRA, ZNHIT2, AP003068.3, ENSG00000278952, MALAT1, AP000769.2, LINC02754, CHKA, ENSG00000255236, AP000879.2,
PPFIA1, KCNE3, RNF169, PAK1, AP003680.1, DLG2, AP003128.1, PICALM, TAF1D, BKGD, ENSG00000284057, MED17, ENSG00000281655, HOATZ, DIXDC1, APOA5, CD3D, PHLDB1, CXCR5, USP2-AS1, SORL1-AS1, FYRD1, ZBTB44, MIR3649, RN7SL69P,
C1RL, C1RL-AS1, SLC2A14, ENSG00000290484, APOLD1, AEBP2, AC022509.4, AC009509.2, PTHLH, LINC00941, SINHCAF, FLJ13224, ENSG00000256159, AC087588.2, ENSG00000273015, SLC38A1, LOC124900322, RAPGEF3, ZNF641, AC090115.1, SCN8A, NR4A1, KRT8, IGFBP6, AC034102.8,
INHBE, DCTN2, TSFM, CTDSP2, LRIG3-DT, AC078962.3, ENSG00000280320, LOC105369187, RAB3IP, TSPAN8, CAPS2, BTG1, ENSG00000245904, ENSG00000285030, HAL, ENSG00000257878, MIR1827, AC010205.1, CHPT1, WASHC3, RNU7-94P, VPS29, PPP1CC, ENSG00000279925, SH2B3,
ERP29, PLBD2, WSB2, PEBP1, PRKAB1, COQ5, ENSG00000289831, RSRC2, HCAR2, HCAR3, OGFOD2, ABCB9, ENSG00000256028, RPL22P19, DHX37, IFT88, LOC105370103, ENSG00000233780, MIPEPP3, LOC101928764, TNFRSF19, PARP4, LINC00297, ENSG00000225039, UBE2L5,
CPB2, DHRS12, ENSG00000231856, UTP14C, ENSG00000285323, AL137139.2, GGACT, TEX30, ENSG00000290808, MCF2L, AL356740.3, CCNB1IP1, PARP2, AL355075.4, RPPH1, OSGEP, APEX1, TRAV2, LOC100419912, AJUBA, PABPN1, AL135999.3, PCK2, AL133163.2, FOXA1,
TTC6, PNN, PNN-AS1, FBXO33, LOC105370460, RN7SL2, AL627171.1, ENSG00000282885, ENSG00000214900, CDKL1, LINC02331, PSMA3-AS1, SNAPC1, ENSG00000289626, SLC10A1, RBM25, ENSG00000258813, ENSG00000133961, AC005280.1, JDP2, ENSG00000259319, ENSG00000289918, GOLGA5, AL049839.3, AL356017.1,
LOC124903387, PPP2R5C, ENSG00000259088, ANKRD9, GOLGA6L2, SLC12A6, LINC01852, LOC105370777, BMF, KNL1, MAPKBP1, AC023906.3, ENSG00000280362, AC012653.2, TLN2, ENSG00000259498, RNU5B-1, DENND4A, C15orf61, IQCH-AS1, CLN6, SENP8, PKM, TMEM202, ENSG00000280309,
HMG20A, PEAK1, ENSG00000288592, UBE2Q2P2, HOMER2, AC106028.2, AC106028.4, SPATA41, NAA60, ENSG00000263212, PAM16, ROGDI, ENSG00000285952, MIR548H2, AC010333.3, AC026401.1, COQ7, COQ7-DT, AC145285.6, FBRS, AC074050.2, CLUHP3, SIAH1, AKTIP, CES1,
SLC12A3, HERPUD1, ADGRG3, SLC7A6, NQO1-AS1, DDX19B, ENSG00000260537, IL34, RNU6-208P, PHLPP2, AC009097.4, HP, AC009087.1, ENSG00000279591, RNU6-237P, LINC02131, ATMIN, LINC02139, ENSG00000260498, AC126696.1, RNF166, ANKRD11, LOC128462377, WDR81, MIR22HG,
ENSG00000280254, MINK1, TNFSF13, AC016876.3, ENSG00000288748, ENSG00000288929, PER1, PFAS, LINC02093, ENSG00000230647, UBB, SREBF1, EVPLL, ALDH3A1, SPECC1, SPECC1-DT, LINC03146, NOS2, VTN, RFFL, MRPL45, PIP4K2B, RPL23, SNORA21, CASC3,
EIF1, PLEKHH3, BRCA1, NBR2, NBR1, ENSG00000267002, ENSG00000267340, ETV4, CFAP97D1, MPP2, LSM12, AC005180.1, ENSG00000228782, ENSG00000291120, SNX11, AC021491.4, ANKRD40, ANKRD40CL, CUEDC1, RNF43, ENSG00000285897, RNVU1-34, Metazoa_SRP, ENSG00000267678, MRC2,
LOC107985020, AC080038.2, CCDC47, DDX42, DDX5, CEP95, APOH, AC007780.1, ENSG00000266501, GPRC5C, SUMO2, TMEM94, UBALD2, ENSG00000267518, CYGB, AC015802.5, SNHG16, AC015802.4, ENSG00000267084, AC111182.1, TK1, AFMID, CBX4, LINC01979, BAIAP2,
PYCR1, TGIF1, AP002478.2, RIOK3, U3, MAPRE2, SKA1, MRO, MEX3C, NARS1, NEDD4L, AC110597.1, ENSG00000279221, LINC01909, ZNF516-AS1, ATP9B, AC021594.2, ATP8B3, CSNK1G2, PLEKHJ1, SF3A2, MIR6789, MIR7850, EEF2, CHAF1A,
FUT5, TIMM44, AC010336.8, CCL25, ANGPTL8, HACL2, BRD4, LOC124904643, ABHD8, MRPL34, ZNF101, AC092329.4, LINC01224, ENSG00000275201, LINC00662, LINC02965, ZNF30, ENSG00000270876, PRODH2, SDHAF1, ZNF382, YIF1B, SIRT2, NFKBIB, PAF1,
MED29, IRF2BP1, MAMSTR, ENSG00000287001, SEPTIN7P8, ZNF460, ZNF460-AS1, CHMP2A, SH3YL1, U91324.1, ID2-AS1, ENSG00000230952, GACAT3, LINC01376, MIR4757, RPS13P4, ENSG00000286829, ASXL2, LOC105374378, AC104695.4, NLRC4, BIRC6, CRIM1, CRIM1-DT, RMDN2,
ENSG00000271707, AC010733.2, PUS10, PEX13, LGALSL, ENSG00000223935, RN7SL211P, LOC105369167, MEIS1, APLF, FBXO48, PCBP1-AS1, PCBP1, FABP1, INPP4A, MGAT4A, REV1, RPL31, AC016738.1, ENSG00000281162, ENSG00000289167, LIMS1, GCC2-AS1, ZC3H6, IL1RN,
RNU7-182P, HNMT, LRP1B, ENSG00000229143, CACNB4, ENSG00000283228, UPP2-IT1, TANK, ENSG00000224467, LOC124900531, RNU6-1006P, GORASP2, SLC25A12, AC074286.1, HNRNPA3, AC079305.3, MIR4444-1, NFE2L2, AC079305.1, PRKRA, ITPRID2, DNAJC10, NUP35, AC005540.1, COQ10B,
ENSG00000244301, ENSG00000290905, CFLAR, AC007679.1, AC083900.1, RNA5SP116, CRYGC, CNPPD1, RETREG2, ENSG00000290093, AC010735.2, AC084030.1, ENSG00000288857, STK35, LZTS3, ENSG00000289183, ENSG00000274949, AP5S1, RPS4XP2, CRLS1, ENSG00000182621, AL136460.1, FLRT3, AL035045.1, FOXA2,
LINC01431, GZF1, CST13P, CST5, TTLL9, AL121583.1, ERGIC3, RNU6-759P, MROH8, RPN2, ADIG, ENSG00000289012, AL023803.2, TOP1, OSER1, OSER1-DT, HNF4A-AS1, SERINC3, TNNC2, SNX21, LOC100131496, ENSG00000289895, RNU6-563P, ADNP, ADNP-AS1,
ENSG00000287886, PCK1, ADRM1, MIR1-1HG, SLC2A4RG, LINC02920, USP16, AF129075.2, URB1, ENSG00000256073, AP000692.2, CLDN14, ENSG00000289445, BRWD1, ENSG00000255568, ENSG00000227702, LINC00112, LINC00479, ABCG1, PDXK, RNU6-859P, SLC25A18, ENSG00000234928, HPS4, CHEK2,
XBP1, Z93930.3, MORC2, TUG1, DEPDC5, ENSG00000236054, RBFOX2, ENSG00000287236, RANGAP1, TEF, SREBF2, MIOX, ENSG00000275981, SETD5, ATP2B2, NR1D2, NKIRAS1, AZI2, ZCWPW2, ENSG00000283563, ENSG00000287774, CNOT10, MYD88, MAP4, NISCH,
ACOX2, ATXN7, AC114401.1, MTCO3P47, RIOX2, ENSG00000184220, FILIP1L, NFKBIZ, BBX, TAGLN3, NR1I2, NDUFB4, HGD, POLQ, EAF2, IQCB1, SLC15A2, CSTA, ZNF148, ENSG00000289324, RAB7A, AC097105.1, CP, TM4SF4, WWTR1-AS1,
EIF2A, AADACP1, SLC33A1, ENSG00000284952, LOC105374174, SSR3, LEKR1, AC092944.1, SEC62, FHL1P1, PLD1, NMRAL2P, DNAJB11, TBCCD1, AHSG, ENSG00000197099, BCL6, ENSG00000289331, ENSG00000290021, AC092941.2, LINC02028, LOC102724877, AC117469.1, ENSG00000286870, LOC105374308,
AC128709.3, CTBP1, CTBP1-DT, HTT, KIAA0232, ACOX3, TRMT44, SLC2A9-AS1, CLRN2, PPARGC1A, PI4K2B, ENSG00000250815, ENSG00000205682, CENPC, UBA6, LOC100422188, UGT2B10, UGT2A3, ENSG00000251685, UGT2B7, ENSG00000215110, ALB, LINC02499, RNU2-16P, RASGEF1B,
ENSG00000234568, LOC100419572, FAM13A, TIGD2, SMARCAD1, SMARCAD1-DT, ADH5, LOC100507053, ADH4, SLC9B1, ENSG00000248740, LINC02945, ALPK1, ANK2, NDST3, PGRMC2, RAB33B, RAB33B-AS1, SCOC, ENSG00000196951, CLGN, TBC1D9, ENSG00000273472, FGG, ETFDH,
C4orf46, RNY4P17, LINC02275, AC099343.2, IRF2, IRF2-DT, AC099343.4, CYP4V2, F11, ANKH, SUB1, ENSG00000248461, EGFLAM-AS1, SELENOP, MOCS2, MOCS2-DT, AC008914.1, PDE4D, PDE4D-AS1, KIF2A, PIK3R1, ENSG00000271714, ENSG00000242198, ZBED3, ZBED3-AS1,
PDE8B, ARRDC3-AS1, ARB2A, ARB2A-DT, MCTP1, FER, NREP, FEM1C, LOX, ENSG00000248752, LMNB1, LMNB1-DT, LYRM7, CDKL3, UBE2B, ENSG00000273345, ENSG00000120709, CDC25C, CYSTM1, CD14, MIR5197, RPL35AP17, ENSG00000239602, AC022100.1, GPX3,
GM2A, LARP1, HAVCR2, RNF145, LINC02159, LOC105377730, ENSG00000253428, CPEB4, CLK4, RUFY1, HNRNPH1, CANX, HMGB3P22, ENSG00000289842, NQO2, NQO2-AS1, RPS25P7, ECI2, AL136309.4, ENSG00000290062, LOC101928253, ATXN1, ENSG00000229931, ENSG00000289863, KIF13A,
CDKAL1, DCDC2, MRS2, LINC02828, H3C3, H4C5, ENSG00000237154, AL031118.1, H4C12, H2BC15, H2AC15, OR1F12P, ZSCAN31, LINC02569, HCG20, HCG27, AL662844.4, MICA, ENSG00000288587, RNY4P10, TFEB, VEGFA, AL109615.4, RCAN2, RCAN2-DT,
LINC01564, TINAG, DST, MTO1, ENSG00000261970, ENSG00000279659, IBTK, SNORD50B, LINC02532, Z95118.2, LOC105377940, AMD1, LINC02880, ENSG00000286299, AL034349.1, EPB41L2, ENPP3, LOC100421775, VNN3P, AL121970.1, NHSL1, LOC102723690, HIVEP2, AIG1, ENSG00000229017,
AL138916.1, TAB2, ENSG00000289045, MTHFD1L, CCDC170, ARID1B, SRP72P2, AL627422.2, PACRG, PRKN, CCR6, AL121935.2, ENSG00000289838, PHF10, AL354892.1, AL354892.2, GPR146, TNRC18, ENSG00000290091, DAGLB, LINC02889, CYCS, SNX10, CREB5, OGDH,
H2AZ2, ENSG00000290107, DDC, CHCHD2, ZNF680, TRIM50, BAZ1B, ABHD11, ENSG00000289059, CLDN12, ENSG00000273299, GATAD1, TMBIM7P, ENSG00000231170, CYP3A43, LINC-PINT, TMEM140, STMP1, TRIM24, DENND11, ENSG00000248538, LONRF1, SLC7A2, AC027117.1, FGL1,
ASAH1, ENSG00000254064, ENSG00000253125, CHILL1, ADRA1A, CLU, MIR6843, DCTN6, DCTN6-DT, AC137579.1, RNU6-323P, SLC20A2, SMIM19, AC104051.1, CA8, AC111149.2, STAU2-AS1, AC062004.1, ZBTB10, FABP12, SLC10A5, PARAIL, RIPK2, UQCRB, UQCRB-AS1,
RNF19A, ZNF706, KLF10, MAL2, TRIB1, PCAT2, EFR3A, NDRG1, KHDRBS3, AC040914.1, OPLAH, KANK1, SMARCA2, RCL1, ENSG00000291185, CCDC171, ENSG00000225347, TZMP1, TOPORS, ENSG00000288684, NDUFB6, NFX1, UBAP1, RNA5SP282, SPATA31G1,
TMEM8B, HINT2, ENSG00000223716, NFIL3, IARS1, NINJ1, RNU6-669P, ZNF510, RAD23B, ENSG00000230185, PHF19, MIR181A2HG, ENG, EEIG1, AL360268.2, SLC25A25, UBE2V1P4, RALGDS, ADAMTSL2, AL592301.1, LCN15, RABL6, CCDC183-AS1, ARSF, TBL1X,
EIF2S3, ENSG00000238123, AL158141.1, SNX12, PGK1, AL035427.1, PAK3, LONRF3, UBE2A, NKRF, OCRL, MECP2, MTND2P28, MTND1P23, ENSG00000268663, LINC01409, ENSG00000291215, ISG15, HES4, INTS11, CPTP, MXRA8, CCNL2, ANKRD65, ATAD3B,
ATAD3A, SSU72, SSU72-AS1, MIB2, AL691432.2, CDK11B, FO704657.1, CDK11A, ENSG00000227775, GNB1, AL139246.4, TNFRSF14, ENSG00000238164, ENSG00000289610, TPRG1L, AL513320.1, ENSG00000227589, CEP104, DFFB, C1orf174, LINC01134, KCNAB2, RPL22, ICMT, ICMT-DT,
GPR153, NOL9, TAS1R1, THAP3, PARK7, EIF2S3P1, RERE, ENSG00000232912, MIR6728, ENSG00000232208, GPR157, ENSG00000289914, SPSB1, LINC02606, CLSTN1, CTNNBIP1, CENPS, CENPS-CORT, AL139424.1, CASZ1, MASP2, FBXO6, MTHFR, KIAA2013, MFN2,
AL096840.2, MIIP, ENSG00000235084, ENSG00000237301, AL121992.2, RPS16P1, SRARP, HSPB7, EPHA2, ENSG00000227959, ENSG00000291077, ENSG00000225710, MST1L, ENSG00000290851, RNU1-2, BX284668.6, ENSG00000290122, ALDH4A1, UBR4, EMC1-AS1, ENSG00000284710, CAMK2N1, ENSG00000289402, CDA, SH2D5,
AL663074.1, EIF4G3, ENSG00000228823, NBPF3, RAP1GAP, LINC00339, LINC01635, ENSG00000289694, LUZP1, ENSG00000289014, ZNF436, ZNF436-AS1, AL109936.2, ID3, MYOM3, GRHL3, LINC02800, RCAN3AS, SRRM1, AL445648.1, CLIC4, SYF2, AL031432.4, ENSG00000284657, RSRP1,
AL031432.3, ENSG00000261349, STMN1, EXTL1, ZNF593, C1orf232, UBXN11, DHDDS, HMGN2, RPS6KA1, LOC124904769, PIGV, ZDHHC18, SFN, ENSG00000289554, NR0B2, OSTCP2, TMEM222, SYTL1, WASF2, STX12, AL020997.2, SMPDL3B, ENSG00000228589, SNORA73A,
RCC1, ENSG00000279443, ENSG00000229388, GMEB1, EPB41, RPL27P4, MECR, PTPRU, ENSG00000215900, TINAGL1, ENSG00000229167, PEF1, ENSG00000235790, AC114488.3, AL354919.1, MTMR9LP, ENSG00000290045, HDAC1, AL109945.1, BSDC1, AZIN2, ZNF362, AC099565.1, GPR199P, PSMB2,
AGO3, TRAPPC3, THRAP3, MNMIP1, STK40, LSM10, OSCP1, CSF3R, AIRIM, INPP5B, MIR3659, AKIRIN1, RNA5SP44, LOC130932201, PPT1, RLF, TMCO2, SMAP2, NFYC, CITED4, ENSG00000287587, ZMYND12, PPCS, KDM4A, ENSG00000284989,
B4GALT2, OOSP1P1, ERI3, RNU5F-1, RPS15AP11, BEST4, DYNLT4, ENSG00000290041, RNU5E-6P, LINC01144, MUTYH, PRDX1, GPBP1L1, ENSG00000232467, TSPAN1, NSUN4, CYP4A11, SPATA6, ELAVL4-AS1, CDKN2C, ENSG00000290102, RNF11, EPS15-AS1, OSBPL9, ORC1,
PRPF38A, TUT4, AL591167.1, ENSG00000230953, ECHDC2, ENSG00000264834, CPT2, MAGOH, MAGOH-DT, DIO1, IFT25, LRRC42, CDCP2, AC096536.3, LINC01767, RPL23AP85, PRKAA2, C8A, ENSG00000236341, C8B, AC093424.1, FGGY, NFIA, TM2D1, KANK4,
DOCK7, DOCK7-DT, RPSAP65, ITGB3BP, EFCAB7, PGM1, AL445205.1, JAK1, ENSG00000288804, ENSG00000235200, DEPDC1-AS1, DEPDC1, ANKRD13C, ANKRD13C-DT, CTH, AL513166.1, ENSG00000230863, ACADM, SNORD45C, SNORD45A, SNORD45B, PIGK, ENSG00000289212, NEXN, NEXN-AS1,
FUBP1, DNAJB4, AC103591.3, ENSG00000213561, ADGRL2, SAMD13, CTBS, ENSG00000284882, C1orf52, DDAH1, AC092807.2, AC092807.3, ENSG00000267561, LINC01140, ENSG00000235308, GBP3, LOC105378842, LRRC8B, RN7SKP272, ZNF644, CDC7, EVI5, ENSG00000289544, TMED5, CCDC18,
ENSG00000223745, FNBP1L, ENSG00000224093, BCAR3, GCLM, ABCA4, ABCD3, AC118469.2, F3, ENSG00000288736, SLC44A3-AS1, CNN3, FRRS1, DBT, ENSG00000230287, CDC14A, SLC30A7, DPH5, DPH5-DT, VAV3, SLC25A24, AL359258.2, ENSG00000280186, PRPF38B, ENSG00000290126,
TAF13, TMEM167B, TMEM167B-DT, SORT1, PSMA5, AMIGO1, GNAI3, ENSG00000290117, AMPD2, GSTM2, EPS8L3, AL450468.1, AHCYL1, STRIP1, LOC105378895, LRIF1, AL360270.3, CHI3L2, RNU6-792P, TMIGD3, ADORA3, KCND3, MIR4256, ST7L, CAPZA1,
RNU7-70P, ENSG00000261595, ENSG00000226419, LRIG2, LRIG2-DT, RSBN1, AL137856.1, HIPK1, HIPK1-AS1, OLFML3, TRIM33, BCAS2, DENND2C, NRAS, CSDE1, MAB21L3, ATP1A1, AL390066.1, TENT5C, TENT5C-DT, WARS2, WARS2-AS1, ENSG00000187481, PHGDH, LOC124904631,
RNVU1-19, AC253572.2, RNVU1-4, AC244453.2, AL592494.1, EMBP1, AL592494.2, RNVU1-15, ENSG00000233586, AC246785.3, ENSG00000290121, RNVU1-2A, LINC01145, ENSG00000281571, RNVU1-14, AC245014.3, AC245014.1, RNVU1-31, PDZK1, PIAS3, POLR3GL, ANKRD34A, ENSG00000287978, RNVU1-8, RNVU1-22,
RNVU1-2, MIR6077, RNVU1-3, ENSG00000274020, ENSG00000280649, ENSG00000285062, ENSG00000274265, ENSG00000289614, AC242842.1, ENSG00000284964, H2BC18, H2AC20, H2BC21, ANP32E, APH1A, MRPS21, RPRD2, ADAMTSL4, MIR4257, ENSG00000253047, ENSA, LOC112268239, GOLPH3L, ENSG00000259357, PRUNE1,
MINDY1, LYSMD1, ZNF687, ZNF687-AS1, PI4KB, AL391069.3, RFX5, RFX5-AS1, SELENBP1, RORC, HRNR, S100A9, ENSG00000238279, CHTOP, ENSG00000271853, AL162258.2, ILF2, INTS3, GATAD2B, LOC101928059, RPS27, TPM3, UBAP2L, HAX1, IL6R,
ADAR, FLAD1, THBS3, GBA1, ENSG00000223503, GON4L, SYT11, LOC124904686, SSR2, LMNA, LOC124900449, TSACC, CCT3, RHBG, MEF2D, ENSG00000289593, NAXE, CRABP2, METTL25B, ISG20L2, ETV3, RNA5SP60, DUSP23, TAGLN2, PEA15,
F11R, KLHDC9, PFDN2, NIT1, DEDD, B4GALT3, NDUFS2, NR1I3, AL592295.4, AL592295.5, FCRLA, OLFML2B, UHMK1, MGST3, ENSG00000215838, UCK2, TMCO1, AL358115.1, DUTP6, TIPRL, ENSG00000227722, SLC19A2, Z99572.1, FMO4, PRRC2C,
RNU6-693P, SERPINC1, RABGAP1L-AS1, CACYBP, LOC105371622, KIAA0040, TNR, ENSG00000236021, ENSG00000120341, ENSG00000273062, ENSG00000289432, FAM20B, ABL2, SOAT1, KIAA1614-AS1, AL390856.1, ENSG00000228918, GLUL, RGL1, COLGALT2, TSEN15, NIBAN1, SWT1, TRMT1L, RNU7-183P,
TPR, ODR4, CFHR4, CFHR5, F13B, ASPM, DENND1B, NR5A2, CAMSAP2, MROH3P, AC096677.2, PHLDA3, ELF3, ENSG00000234678, UBE2T, RABIF, KLHL12, ENSG00000231547, TMEM183A, ENSG00000288925, SNRPE, GOLT1A, C4BPB, C4BPA, CD55,
CD46, C1orf74, UTP25, LINC00467, ENSG00000287033, SNX25P1, ENSG00000288738, NTRAS, NEK2-DT, LPGAT1, LPGAT1-AS1, PPP2R5A, AC092803.1, AC092803.4, NSL1, TATDN3, SPATA45, AL592402.1, PTPN14, LYPLAL1, LYPLAL1-DT, EPRS1, LINC01352, AL445423.1, AL513314.1,
FAM177B, DISP1, SEPTIN7P13, ENSG00000291068, AC138393.3, FBXO28, ENAH, EPHX1, LEFTY1, PYCR2, ENSG00000255835, AL117348.1, ENSG00000287627, CDC42BPA, C1orf35, ENSG00000224566, GUK1, IBA57, TRIM11, H2AC25, H2BC26, ENSG00000271399, RAB4A, RAB4A-AS1, CCSAP,
RN7SKP276, NUP133, ENSG00000223635, URB2, TAF5L, CAPN9-AS1, TSNAX, TSNAX-DT, TSNAX-DISC1, ENSG00000287856, AL355472.3, AL161640.2, LINC01132, ENSG00000258082, TOMM20, B3GALNT2, LGALS8, AL359259.1, FH, KMO, EXO1, ENSG00000288723, ZBTB18, ENSG00000289055, DESI2,
HNRNPU, BX323046.1, KIF26B, CHCHD4P5, RNU6-1283P, TFB2M, CNST, SH3BP5L, MIR3124, ZNF672, ZNF692, ZNF692-DT, PGBD2, GTPBP4, AL359878.1, WDR37, IDI1, KLF6, ENSG00000288755, MANCR, AKR1C3, LOC124900291, AKR1C4, AL355303.1, ENSG00000242147,
ASB13, AL596094.1, ENSG00000240180, PFKFB3, PFKFB3-AS1, LINC02649, ENSG00000230121, ITIH5, ITIH2, AL390294.1, ENSG00000289920, UPF2, DHTKD1, SEC61A2, MIR548AK, OPTN, CCDC3, ENSG00000289266, MCM10, PHYH, SEPHS1, ENSG00000289585, CDNF, HSPA14, MSANTD7,
MEIG1, ENSG00000235020, NSUN6, ARL5B, C10orf67, C10orf67-AS1, KIAA1217, AL356113.1, ARHGAP21, ABI1, MASTL, YME1L1, AL355501.1, MPP7, ENSG00000232624, ENSG00000290014, SVIL, ENSG00000289874, AL590068.1, ZEB1, ZEB1-AS1, SPTLC1P1, ENSG00000237797, ENSG00000217094, EPC1,
ENSG00000213724, CUL2, CREM, AL392046.1, ZNF25, ZNF25-DT, ZNF33A, ENSG00000235964, SEPTIN7P9, ENSG00000290535, HNRNPF, SNORD3J, AL450326.3, AL137026.1, ZNF22-AS1, ZNF22, WASHC2C, ENSG00000290460, NCOA4, RPL23AP61, SHLD2P1, GLUD1P2, ENSG00000264404, WASHC2A, WASHC2EP,
ASAH2, LOC105378305, CISD1, SLC16A9, ENSG00000289834, ADO, NRBF2, REEP3, AC022387.2, LRRTM3, ENSG00000289325, HNRNPH3, PBLD, ENSG00000221184, VPS26A, HKDC1, HK1, TACR2, SAR1A, PPA1, NODAL, SLC29A3, ENSG00000289592, SPOCK2, ASCC1,
ANAPC16, ECD, FAM149B1, DNAJC9, DNAJC9-AS1, ENSG00000288559, PPP3CB, PPP3CB-AS1, BMS1P4, CAMK2G, AC063962.1, VDAC2, ZNF503, ZNF503-AS2, RPS24, ZMIZ1, PPIF, NUTM2B-AS1, NUTM2E, LOC642361, DPY19L2P5, DYDC2, PRXL2A, NRG3, AL603756.1,
CCSER2, LOC124902473, PTEN, ACTA2-AS1, IFIT2, IFIT3, LIPA, IFIT5, SLC16A12, TNKS2, TNKS2-DT, BTAF1, RN7SL644P, ENSG00000236493, HHEX, EXOC6, AL139124.1, ALDH18A1, ENTPD1-AS1, TLL2, LCOR, ARHGAP19, FRAT1, ANKRD2, MORN4,
PI4K2A, LOXL4, HPS1, HPS1-AS1, ENSG00000289758, GOT1, GOT1-DT, DNMBP-AS1, DNMBP, BLOC1S2, OLMALINC, ENSG00000289301, SLF2, AL138762.1, BTRC, AC010789.2, FBXW4, NPM3, HPS6, NOLC1, C10orf95, ENSG00000166272, ENSG00000213061, PTGES3P4, BORCS7,
ENSG00000270316, AL358790.1, CNNM2, LOC107984265, RPEL1, PCGF6, PDCD11, ATP5MK, CFAP43, GSTO2, ITPRIP, ADD3, ADD3-AS1, SMNDC1, PDCD4, ENSG00000203497, ENSG00000288938, NHLRC2, DCLRE1A, CCDC186, MIR2110, ABLIM1, TRUB1, PNLIPRP1, ENSG00000258114,
EIF3A, ENSG00000289126, GRK5, INPP5F, FGFR2, AC063960.1, PLEKHA1, FAM24B, C10orf88B, PSTK, HMX2, AL160290.1, LINC02641, FAM53B, AL731577.2, ENSG00000289280, FANK1, MGMT, C10orf143, PPP2R2D, ENSG00000279982, STK32C, LRRC27, ENSG00000226900, INPP5A,
ADGRA1, TUBGCP2, ZNF511, ZNF511-PRAP1, BET1L, RIC8A, ENSG00000255533, IFITM2, ENSG00000288681, IFITM3, AC136475.5, RNH1, PNPLA2, CRACR2B, CD151, AP006621.1, AP2A2, DUSP8, KRTAP5-AS1, CTSD, RPL26P30, TSSC4, SLC67A1, PHLDA2, SNORA54,
CARS1, AC108448.3, ZNF195, NUP98, PGAP2, RRM1, TRIM22, ARFIP2, TIMM10B, ENSG00000283977, TAF10, MRPL17, STK33, AC091053.2, DENND5A, IPO7, LINC02709, SBF2-AS1, AC011092.3, SBF2, ENSG00000254554, RNF141, IRAG1-AS1, EIF4G2, LOC101928053,
ZBED5, ZBED5-AS1, ENSG00000255400, TEAD1, COPB1, CALCP, SOX6, ENSG00000290957, HPS5, GTF2H1, TSG101, ENSG00000289499, SPTY2D1, NAV2-AS3, FANCF, ANO3, LGR4-AS1, LGR4, KIF18A, METTL15, RCN1, EIF3M, PRRG4, CSTF3, CSTF3-DT,
NAT10, ELF5, EHF, TRIM44, IFTAP, RAG2, LRRC4C, API5, ALKBH3, ENSG00000246250, AC044839.2, PEX16, ENSG00000289990, AC127035.1, AC021573.1, NR1H3, CELF1, FNBP4, MIR3161, CLP1, MED19, TMX2, TMX2-CTNND1, SELENOH, ENSG00000254732,
BTBD18, CTNND1, OR5BL1P, LPXN, GLYATL1-AS1, FAM111A, FAM111A-DT, LOC100422399, OSBP, ENSG00000255139, PATL1-DT, STX3, CCDC86, AP000777.2, PTGDR2, ENSG00000279246, DAGLA, MYRF-AS1, FADS2, FADS1, BEST1, FTH1, ENSG00000279491, LINC02733, SCGB1D2,
AP003306.1, EEF1G, ENSG00000289562, TUT1, ENSG00000255508, INTS5, RNU2-2, SLC3A2, SLC22A8, SLC22A9, ENSG00000256280, COX8A, ENSG00000256100, CATSPERZ, PRDX5, ENSG00000289058, RASGRP2, SF1, ENSG00000269038, MEN1, CDC42BPG, EHD1, PPP2R5B, ARL2, ARL2-SNX15,
NAALADL1, CDCA5, ZFPL1, ENSG00000254455, CDC42EP2, FRMD8, ENSG00000277599, ENSG00000278050, NEAT1, ENSG00000279243, AP000769.6, TALAM1, ZNRD2, ENSG00000260233, PCNX3, RELA, RELA-DT, RN7SL309P, OVOL1, CCDC85B, FOSL1, TSGA10IP, KLC2, LOC124902694, BRMS1,
B4GAT1-DT, PELI3, ENSG00000256349, CCS, CCDC87, RBM4, SPTBN2, RCE1, KDM2A, ANKRD13D, RPS6KB2, TMEM134, PITPNM1, CDK2AP2, ENSG00000289343, ENSG00000254610, ENSG00000290995, ALDH3B1, C11orf24, LOC105369363, IGHMBP2, MRPL21, ENSG00000260877, ENSG00000255606, CCND1,
DHCR7, KRTAP5-14P, NUMA1, LRRC51, LRTOMT, LAMTOR1, CLPB, PDE2A, PDE2A-AS1, ARAP1-AS2, STARD10, FCHSD2, P2RY2, LOC124902709, P2RY6, RAB6A, AP002770.1, C2CD3, PPME1, P4HA3, PGM2L1, AP001372.1, AP001085.1, MIR548AL, ENSG00000255136,
RPS3, SNORD15A, SERPINH1, THAP12, GVQW3, EMSY, EMSY-DT, TSKU, MYO7A, ENSG00000288393, NARS2, PRCP, DDIAS, RAB30, RAB30-DT, PCF11, CCDC90B, ENSG00000255234, TMEM126B, CREBZF, CCDC89, FZD4, FZD4-DT, TMEM135, CTSC,
LOC101929174, ENSG00000261645, ENSG00000279304, SLC36A4, CEP295, C11orf97, ANGPTL5, YAP1, BIRC2, ENSG00000288833, TMEM123, MMP20, AP001486.2, DCUN1D5, CASP4, CARD16, MSANTD4, AASDHPPT, KBTBD3, AP003173.1, C11orf65, POGLUT3, EXPH5, DDX10, ENSG00000287245,
ZC3H12C, ENSG00000288097, PPP2R1B, CFAP68, FDXACB1, ENSG00000258529, C11orf52, CRYAB, TEX12, PTS, LINC02763, AP003174.1, ZPR1, SIK3, AP000936.1, SIDT2, FXYD2, MPZL3, UBE4A, KMT2A, IFT46, ARCN1, DDX6, AP004609.3, C2CD2L,
DPAGT1, NLRX1, DRC12, MCAM, MFRP, NECTIN1, ENSG00000254854, ARHGEF12, SORL1, HSPA8, AP000926.2, OR10G8, OR8B6P, ETS1, MIR6090, RNU6-874P, PRDM10, PRDM10-DT, ENSG00000254842, VPS26B, NCAPD3, B3GAT1-DT, LOC105369595, NINJ2, NINJ2-AS1,
RAD52, ENSG00000289832, ENSG00000271500, ENSG00000287698, LINC02371, ITFG2, ITFG2-AS1, ENSG00000258325, FOXM1, RHNO1, ENSG00000272921, CD9, PLEKHG6, TNFRSF1A, LTBR, ENSG00000276718, IFFO1, LPAR5, ING4, AC125494.1, ZNF384, ENSG00000289303, MLF2, USP5, LRRC23,
ATN1, MIR200CHG, CLSTN3, AC018653.3, PEX5, AC018653.1, ACSM4, RPS20P29, SLC2A3, RPS20P28, FOXJ2, NECAP1, ENSG00000279865, M6PR, LINC00612, A2M-AS1, ENSG00000256720, GABARAPL1, KLRK1-AS1, MAGOHB, LINC02366, PRH1, TAS2R19, ENSG00000255790, IQSEC3P2,
BORCS5, LOH12CR2, DUSP16, GPR19, CDKN1B, DDX47, LOC105369668, H4C16, AC007655.1, EPS8, STRAP, MGST1, PLEKHA5, PYROXD1, SPX, ENSG00000256774, ETNK1, ETNK1-DT, BCAT1, ENSG00000255921, AC087239.1, ENSG00000289928, AC055720.2, SSPN-AS1, TM7SF3
